# alpha-glucosidase activity

Organism: Mus musculus
Source: Gene Ontology annotations
Aspect: molecular function
Evidence codes: IEA electronic annotation; ISO sequence orthology

Catalysis of the hydrolysis of terminal, non-reducing alpha-linked alpha-D-glucose residue with release of alpha-D-glucose.

Genes annotated directly (3):
- Gaa (glucosidase, alpha, acid): enables, ISO
- Ganab (alpha glucosidase 2 alpha neutral subunit): enables, IEA; ISO
- Ganc (glucosidase, alpha; neutral C): enables, IEA

Further genes annotated to more specific terms (4):
Agl, Mgam, Mogs, Sis

Identifier: GO:0090599
Parent terms: is a glucosidase activity
Child terms with annotated genes: amylo-alpha-1,6-glucosidase activity (1); glucan 1,4-alpha-glucosidase activity (1); alpha-1,4-glucosidase activity (4); Glc3Man9GlcNAc2 oligosaccharide glucosidase activity (1); oligo-1,6-glucosidase activity (2); sucrose alpha-glucosidase activity (2); glucan 1,3-alpha-glucosidase activity (1); glucan 1,6-alpha-glucosidase activity (1); Glc2Man9GlcNAc2 oligosaccharide glucosidase activity (1)
